# PTF1A (pancreas associated transcription factor 1a)

Organism: Homo sapiens
Source: DoRothEA, low-confidence levels D and E
Confidence scale: A (highest, curated) to E (lowest, predicted from motifs or co-expression)

Confidence E, positive mode of regulation (403):
ABR, ACADVL, ACAP3, ACTN1, ADAD1, ADAM11, ADGRL3, ADORA2A, ADPGK, ADRA1A, AGTPBP1, ALDOB, ANKRD13B, ANKRD27, ANO1, AP1S3, APBA1, ARHGAP24, ARHGAP27, ARHGEF1, ARHGEF10, ARHGEF10L, ARID5B, ARL6IP4, ASTL,
ASTN2, ATAD2B, ATP5MC1, BAHD1, BCL7A, BOC, BRSK2, BSPRY, BTG1, C1QL3, C5AR2, CALM1, CAMK2N2, CARD14, CAV2, CCDC13, CCDC63, CCL16, CD151, CD9, CDC25A, CDH23, CDK11A, CDK5R2, CDKN2A,
CECR2, CEL, CEP19, CFAP20DC, CFAP61, CFAP65, CHADL, CHCHD10, CHCHD7, CHMP5, CHST13, CHSY3, CLDN9, CLEC2L, COA5, COL5A3, CORO2A, CSMD1, CTBP1, CTBS, CTDSP1, CTRB1, CYP26A1, DAB1, DACT1,
DBF4, DENND2D, DLEC1, DLG5, DNAJC28, DNHD1, DNM1, DOCK9, E2F3, EDN3, EGR1, EGR2, EHMT2, EIF4EBP3, ENGASE, EPB41L4A, EXOC3L1, EXPH5, FA2H, FAHD2A, FAM149A, FBXW12, FCGBP, FDX1, FGF12,
FKBP2, FLT4, FNDC5, FNTB, FOXB2, FOXN1, FOXS1, FYRD1, GABRG3, GBF1, GDNF, GFUS, GLRX2, GNAI2, GNG13, GNG8, GOLGB1, GOLM2, GPR139, GPRC5C, GPT, GPX1, GRB7, GRIK5, GUCA1B,
HAND2, HELZ, HEYL, HIC2, HMGA1, HMGB1, HMX3, HOMER3, HOXD10, HS6ST1, HSPA4L, HSPB9, IDH3G, IGF2BP3, IGSF11, IL36RN, IPO5, IPO9, IQSEC3, ITGA8, KALRN, KAT2B, KAT7, KCNC4, KCNE5,
KDM2A, KDR, KIAA0586, KIF21B, KREMEN2, KRT24, KRT86, LGR6, LIG1, LRRN4, LTBR, LTF, LY6D, LZTS2, MACROD1, MACROH2A1, MAD1L1, MAD2L2, MADD, MAN2A2, MAP3K13, MAP3K9, MAZ, MDS2, MICAL1,
MIS18A, MLLT3, MOB2, MPP2, MPST, MRNIP, MRPL41, MSRB1, MT3, MTA1, MTSS1, MTUS2, MX1, MYLIP, MYO1A, MYT1, NAPEPLD, NASP, NBEA, NBPF11, NBPF20, NBPF9, NCR2, NEDD4L, NF1,
NFKB1, NKX3-2, NLE1, NOL6, NPEPPS, NPHS1, NR3C2, NR4A2, NT5DC2, NTNG1, NUDT10, NUDT17, OBSCN, OGG1, OMA1, OR2Z1, OR8D1, OR8G1, OTOG, OTUD4, PAG1, PAQR5, PARP10, PCBP2, PCBP4,
PCMTD1, PCSK7, PDCD10, PDCL, PDE5A, PDIA6, PDX1, PFKFB3, PHF20, PIGA, PIGQ, PIGW, PIGX, PILRB, PISD, PIWIL4, PJA1, PLA2G2E, PLAG1, PLAU, PLD4, PLEC, PLEKHM1, PNLDC1, PNPLA7,
POLR2M, POR, PPIF, PPP1R12C, PPP1R18, PPP1R3B, PPP2R5D, PPP5D1P, PRDM7, PRELID1, PREP, PRF1, PRKACA, PRMT6, PRPH, PRR13, PRR5, PRRG3, PSMA7, PSMD4, PSORS1C2, PTCH1, PTGDR2, PTH1R, PTPRF,
PTPRG, PVALEF, R3HCC1, RAB24, RAB9A, RABL6, RASGEF1A, RASGRP2, RASSF4, RBM24, RBP1, RCBTB1, RGS9BP, RHBDL1, RNF144B, RNF214, RNF223, RO60, RPIA, RPL3L, RPS18, RRBP1, RSU1, RTBDN, RXRA,
SAMTOR, SBNO2, SCAF11, SCNN1D, SCRIB, SEC22B, SEMA4G, SERPINI1, SF3B2, SHC1, SHISA7, SKIL, SLC13A3, SLC14A1, SLC1A2, SLC25A22, SLC25A47, SLC27A1, SLC2A14, SLC43A2, SLC4A2, SMIM7, SNRNP70, SNX16, SNX4,
SOHLH2, SPG7, SPMIP6, SS18L1, SSR4, STXBP5, SUN1, SYT2, TACC1, TACC2, TAF1L, TBC1D3F, TBC1D3H, TBC1D3L, TBCC, TCERG1L, TEX30, THOC3, THSD4, TIFA, TLN2, TLX2, TM4SF19, TMC8, TMEM109,
TMEM121B, TMEM131, TMEM132C, TMEM132E, TMEM266, TMEM38A, TMEM63B, TMEM65, TMIGD2, TNFAIP2, TNFRSF18, TNNI1, TNNT3, TPRX1, TRAPPC3, TRPM2, TSPAN16, TST, TTLL10, UBE2D3, UBE2O, UBXN2A, UCHL5, UNC13D, UNC45A,
UNC50, UQCR10, USP14, VAX2, VPS52, WARS2, WDR26, WDR27, WDR59, WDR90, WFS1, WNT9A, XKR4, YBX1, YWHAH, ZBTB16, ZBTB6, ZCCHC24, ZDHHC22, ZFX, ZMAT5, ZNF275, ZNF335, ZNF671, ZNF750,
ZP1, ZSCAN10, ZSWIM9
